Organism: Mus musculus
Source: miEAA, GO Annotations indirect mature

microRNAs (159):
mmu-miR-339-5p, mmu-miR-20a-5p, mmu-miR-17-5p, mmu-miR-877-3p, mmu-miR-125b-5p, mmu-miR-374b-5p, mmu-miR-3074-5p, mmu-miR-7035-3p, mmu-miR-29b-3p, mmu-miR-34b-3p, mmu-miR-23b-3p, mmu-miR-466f-3p, mmu-miR-290a-5p, mmu-miR-362-3p, mmu-miR-7013-3p, mmu-miR-351-5p, mmu-miR-7217-5p, mmu-miR-703, mmu-miR-145a-5p, mmu-miR-467f, mmu-miR-125a-5p, mmu-miR-466d-5p, mmu-miR-5133, mmu-miR-7026-5p, mmu-miR-466e-3p,
mmu-miR-205-5p, mmu-miR-301b-3p, mmu-miR-3082-5p, mmu-miR-329-3p, mmu-miR-7b-5p, mmu-miR-1b-5p, mmu-miR-1192, mmu-miR-10b-5p, mmu-miR-129-5p, mmu-miR-495-3p, mmu-miR-215-5p, mmu-miR-6945-3p, mmu-miR-124-3p, mmu-miR-546, mmu-miR-26a-5p, mmu-miR-344d-3p, mmu-miR-106a-5p, mmu-miR-466l-3p, mmu-miR-323-3p, mmu-miR-5119, mmu-miR-7a-5p, mmu-miR-216a-5p, mmu-miR-19b-3p, mmu-miR-665-3p, mmu-miR-15a-5p,
mmu-miR-466b-3p, mmu-miR-200a-3p, mmu-miR-542-3p, mmu-miR-10a-5p, mmu-miR-466a-3p, mmu-miR-335-3p, mmu-miR-340-5p, mmu-miR-195a-5p, mmu-miR-146a-5p, mmu-miR-23a-3p, mmu-miR-363-5p, mmu-miR-3572-3p, mmu-miR-466l-5p, mmu-miR-671-3p, mmu-miR-140-5p, mmu-miR-6951-5p, mmu-miR-137-3p, mmu-miR-128-3p, mmu-miR-377-3p, mmu-miR-1195, mmu-miR-22-3p, mmu-miR-125b-1-3p, mmu-miR-466c-3p, mmu-miR-296-3p, mmu-miR-1929-5p,
mmu-miR-7233-3p, mmu-miR-335-5p, mmu-miR-466i-3p, mmu-miR-146b-5p, mmu-miR-5114, mmu-miR-369-3p, mmu-miR-93-5p, mmu-miR-758-3p, mmu-miR-876-5p, mmu-miR-217-5p, mmu-let-7b-5p, mmu-miR-3961, mmu-miR-30e-5p, mmu-miR-3475-3p, mmu-miR-3089-5p, mmu-miR-194-5p, mmu-miR-804, mmu-miR-7042-3p, mmu-miR-324-3p, mmu-miR-425-5p, mmu-miR-24-3p, mmu-miR-1a-3p, mmu-miR-3067-5p, mmu-miR-25-3p, mmu-miR-7648-5p,
mmu-miR-344e-3p, mmu-miR-1960, mmu-miR-466a-5p, mmu-miR-466p-5p, mmu-miR-190a-5p, mmu-miR-717, mmu-miR-669f-3p, mmu-miR-210-3p, mmu-miR-149-5p, mmu-miR-466p-3p, mmu-miR-297a-5p, mmu-miR-29c-3p, mmu-miR-138-5p, mmu-miR-466o-3p, mmu-miR-363-3p, mmu-miR-6927-3p, mmu-miR-384-3p, mmu-miR-34a-5p, mmu-miR-467g, mmu-miR-466d-3p, mmu-miR-292a-5p, mmu-miR-672-5p, mmu-miR-669c-3p, mmu-miR-466m-3p, mmu-miR-320-3p,
mmu-miR-181a-5p, mmu-miR-709, mmu-miR-204-5p, mmu-miR-155-5p, mmu-miR-1187, mmu-miR-133a-3p, mmu-miR-342-3p, mmu-miR-223-3p, mmu-miR-466k, mmu-miR-297b-3p, mmu-miR-122-5p, mmu-miR-5098, mmu-miR-199a-5p, mmu-miR-1199-5p, mmu-miR-3065-5p, mmu-miR-410-3p, mmu-miR-362-5p, mmu-miR-9-5p, mmu-miR-92a-3p, mmu-miR-21a-5p, mmu-miR-742-3p, mmu-miR-466e-5p, mmu-miR-106b-5p, mmu-miR-206-3p, mmu-miR-20b-5p,
mmu-miR-5101, mmu-miR-298-5p, mmu-miR-706, mmu-miR-466q, mmu-miR-29a-3p, mmu-miR-214-3p, mmu-miR-5135, mmu-miR-3073a-3p, mmu-miR-466i-5p

microRNA set: negative regulation of DNA-binding transcription factor activity (GO:0043433)
